MMRN2 (Homo sapiens): relations recorded in MSigDB transcription factor motif sets

MMRN2 has its expression controlled by ELF2; ETV4; FOXA1; GABPA; GABPB2; JUN; LEF1; MAF; NFE2; NFE2L2; REPIN1; SPI1.